Organism: Xenopus tropicalis
Source: Alliance of Genome Resources disease annotations
Evidence codes: IEA electronic annotation

Associated genes (3):
- myrf (myelin regulatory factor): implicated via orthology, IEA based on MYRF (Hsa)
- nog (noggin): implicated via orthology, IEA based on NOG (Hsa)
- mfrp (membrane frizzled-related protein): implicated via orthology, IEA based on MFRP (Hsa)

Further genes annotated to more specific terms (6):
bmp4, chn1, colec11, foxl2, mafb, sall4

Disease: hyperopia
A refractive error that is characterized by rays of light entering the eye parallel to the optic axis are brought to a focus behind the retina, as a result of the eyeball being too short from front to back.
Identifier: DOID:9834
Synonyms: far-sightedness; farsightedness; hypermetropia
Parent terms: is a refractive error
Child terms with annotated genes: tarsal-carpal coalition syndrome (1); strabismus (6)
